Organism: Sus scrofa
Source: Gene Ontology annotations
Aspect: biological process
Evidence codes: IEA electronic annotation; ISS sequence or structural similarity

Genes annotated directly (3):
- ABCA3 (ATP binding cassette subfamily A member 3): involved in, IEA
- SURF4 (surfeit 4): involved in, IEA
- SAR1B (secretion associated Ras related GTPase 1B): involved in, ISS; IEA

Further genes annotated to more specific terms (73):
- ABCA1 (ATP binding cassette subfamily A member 1)
- ABCA12 (ATP binding cassette subfamily A member 12)
- ABCA13 (ATP binding cassette subfamily A member 13)
- ABCA2 (ATP binding cassette subfamily A member 2)
- ABCA5 (ATP binding cassette subfamily A member 5)
- ABCA8 (ATP binding cassette subfamily A member 8)
- ABCG4 (ATP binding cassette subfamily G member 4)
- ACSL5 (acyl-CoA synthetase long chain family member 5)
- ADIPOQ (adiponectin, C1Q and collagen domain containing)
- ANGPTL3 (angiopoietin like 3)
- ANGPTL4 (angiopoietin like 4)
- APOA1 (apolipoprotein A1)
- APOA4 (apolipoprotein A4)
- APOC3 (apolipoprotein C3)
- APOE (apolipoprotein E)
- ARV1 (ARV1 homolog, fatty acid homeostasis modulator)
- AVPR1B (vasopressin receptor 1B)
- C1QTNF1 (C1q and TNF related 1)
- CDC50A (cell division cycle 50 P4-ATPase accessory subunit A)
- CES1 (carboxylesterase 1)
- CRH (corticotropin releasing hormone)
- CRHR1 (corticotropin releasing hormone receptor 1)
- CRY1 (cryptochrome circadian regulator 1)
- CRY2 (cryptochrome circadian regulator 2)
- EEPD1 (endonuclease/exonuclease/phosphatase family domain containing 1)
- EGF (epidermal growth factor)
- EPRS1 (glutamyl-prolyl-tRNA synthetase 1)
- FASLG (Fas ligand)
- FIS1 (fission, mitochondrial 1)
- GAL (galanin and GMAP prepropeptide)
- GALR1 (galanin receptor 1)
- GHRL (ghrelin and obestatin prepropeptide)
- GPS2 (G protein pathway suppressor 2)
- IL1B (interleukin 1 beta)
- IL6 (interleukin 6)
- IRS2 (insulin receptor substrate 2)
- ITGAV (integrin subunit alpha V)
- ITGB3 (integrin subunit beta 3)
- KCNK9 (potassium two pore domain channel subfamily K member 9)
- LDLRAP1 (low density lipoprotein receptor adaptor protein 1)
- LIPG (lipase G, endothelial type)
- LPCAT3 (lysophosphatidylcholine acyltransferase 3)
- LPL (lipoprotein lipase)
- MAPK3 (mitogen-activated protein kinase 3)
- MIF (macrophage migration inhibitory factor)
- MPO (myeloperoxidase)
- NAXE (NAD(P)HX epimerase)
- NKX3-1 (NK3 homeobox 1)
- NMB (neuromedin B)
- NR1H2 (nuclear receptor subfamily 1 group H member 2)
- NR1H3 (nuclear receptor subfamily 1 group H member 3)
- NUS1 (NUS1 dehydrodolichyl diphosphate synthase subunit)
- PCSK9 (proprotein convertase subtilisin/kexin type 9)
- PITPNM2 (phosphatidylinositol transfer protein membrane associated 2)
- PLA2G10
- PLA2R1 (phospholipase A2 receptor 1)
- PON1 (paraoxonase 1)
- PPARG (peroxisome proliferator activated receptor gamma)
- PRELID1 (PRELI domain containing 1)
- REPIN1 (replication initiator 1)
- SHH (sonic hedgehog signaling molecule)
- SPP1 (secreted phosphoprotein 1)
- SYK (spleen associated tyrosine kinase)
- THBS1 (thrombospondin 1)
- TMEM97 (transmembrane protein 97)
- TNF (tumor necrosis factor)
- TNFRSF11A (TNF receptor superfamily member 11a)
- TNFSF11 (TNF superfamily member 11)
- TP53 (tumor protein p53)
- TREM2 (triggering receptor expressed on myeloid cells 2)
- TRPV4 (transient receptor potential cation channel subfamily V member 4)
- TTC39B (tetratricopeptide repeat domain 39B)
- TTC39D (tetratricopeptide repeat domain 39D)

GO term: regulation of lipid transport
Any process that modulates the frequency, rate or extent of the directed movement of lipids into, out of or within a cell, or between cells, by means of some agent such as a transporter or pore.
Identifier: GO:0032368
Parent terms: is a regulation of transport; is a regulation of lipid localization
Regulates: regulates lipid transport
Child terms with annotated genes: negative regulation of lipid transport (17); positive regulation of lipid transport (46); regulation of sterol transport (34); regulation of intracellular lipid transport (8); regulation of acylglycerol transport (4); regulation of lipid transport across blood-brain barrier (1); regulation of fatty acid transport (15); regulation of steroid hormone secretion (15); regulation of testosterone secretion (1); regulation of phospholipid transport (7)
